# mammary gland duct morphogenesis

Organism: Rattus norvegicus
Source: Gene Ontology annotations
Aspect: biological process
Evidence codes: IEA electronic annotation; ISO sequence orthology

The process in which anatomical structures of the mammary ducts are generated and organized. Mammary ducts are epithelial tubes that transport milk.

Genes annotated directly (2):
- Perp (p53 apoptosis effector related to PMP22): involved in, IEA; ISO
- Scrib (scribble planar cell polarity protein): involved in, ISO

Genes annotated directly: acts upstream of or within, ISO (8):
Nr3c1, Lrp6, Csmd1, Gli2, Ptch1, Slit2, Ntn1, Lrp5

Further genes annotated to more specific terms (31):
- Ahr (aryl hydrocarbon receptor)
- Ar (androgen receptor)
- Areg (amphiregulin)
- Btrc (beta-transducin repeat containing E3 ubiquitin protein ligase)
- Ccl11 (C-C motif chemokine ligand 11)
- Csf1 (colony stimulating factor 1)
- Ddr1 (discoidin domain receptor tyrosine kinase 1)
- Epha2 (Eph receptor A2)
- Esr1 (estrogen receptor 1)
- Etv4 (ETS variant transcription factor 4)
- Fgf10 (fibroblast growth factor 10)
- Fgfr2 (fibroblast growth factor receptor 2)
- Kdm5b (lysine demethylase 5B)
- Med1 (mediator complex subunit 1)
- Mst1 (macrophage stimulating 1)
- Msx2 (msh homeobox 2)
- Ncoa3 (nuclear receptor coactivator 3)
- Pgr (progesterone receptor)
- Phb2 (prohibitin 2)
- Pml (PML nuclear body scaffold)
- Pthlh (parathyroid hormone-like hormone)
- Robo1 (roundabout guidance receptor 1)
- Slc12a2 (solute carrier family 12 member 2)
- Sostdc1 (sclerostin domain containing 1)
- Src (SRC proto-oncogene, non-receptor tyrosine kinase)
- Tbx3 (T-box transcription factor 3)
- Tfap2c (transcription factor AP-2 gamma)
- Tgfb1 (transforming growth factor, beta 1)
- Vdr (vitamin D receptor)
- Wnt4 (Wnt family member 4)
- Wnt5a (Wnt family member 5A)

Identifier: GO:0060603
Parent terms: is a epithelial tube morphogenesis; part of mammary gland morphogenesis; part of mammary gland epithelium development
Child terms with annotated genes: branching involved in mammary gland duct morphogenesis (27); mammary gland bud morphogenesis (4); mammary duct terminal end bud growth (8)
